Organism: Homo sapiens
Source: Human Phenotype Ontology gene annotations

Genes with this phenotype in their diseases (2):
- MOCS1 (molybdenum cofactor synthesis 1): sulfite oxidase deficiency due to molybdenum cofactor deficiency type A (OMIM:252150)
- SUOX (sulfite oxidase): isolated sulfite oxidase deficiency (OMIM:272300)

Phenotype: Decreased urinary sulfate
Decreased concentration of sulfate in the urine.
Identifier: HP:0003359
Synonyms: Decreased urinary sulphate
Parent terms: is a Abnormal urinary sulfate concentration
